microRNA set: Wars2
Species: Mus musculus
Database: miEAA, miRTarBase mature

microRNAs (23):
- mmu-miR-329-3p
- mmu-miR-466g
- mmu-miR-101b-3p
- mmu-miR-7b-5p
- mmu-miR-101a-3p
- mmu-miR-466l-5p
- mmu-miR-466e-5p
- mmu-miR-466i-5p
- mmu-miR-1187
- mmu-miR-541-5p
- mmu-miR-128-3p
- mmu-miR-466p-5p
- mmu-miR-3097-3p
- mmu-miR-1188-5p
- mmu-miR-362-3p
- mmu-miR-717
- mmu-miR-466a-5p
- mmu-miR-27b-3p
- mmu-miR-3102-5p
- mmu-miR-27a-3p
- mmu-miR-466d-5p
- mmu-miR-224-5p
- mmu-miR-466k
